NON RARE IN EUROPE: Isolated keratoconus ORPHA:2335
Homo sapiens, Enrichr library Orphanet Augmented 2021

Set type: genes associated with a disease
Resource: http://www.orphadata.org/

Genes (101):
AC002429, ADAM32, AGBL1, AMER2, AMER3, ANKS1B, AP002962, AP3B2, ASB4, ASPA, C2orf92, CABP1, CACNA1A, CACNB4, CACNG2, CATSPER2, CCDC144A, CCDC30, CDH7, CHRM5, CNDP1, CNGB1, CPLX4, CRB1, CRX,
CSMD3, CYP46A1, EFCAB5, FAM135B, FAM153B, FBXO15, FBXW12, FRRS1L, GABRA1, GABRR3, GALR1, GFAP, GPR137C, GPR37L1, GPR83, GRM6, HCN1, IGFL4, INTU, IQCF3, KCNB1, KCNG4, KCNJ6, KCNV1, KIF6,
LASP1NB, LCN15, LHFPL5, MCF2L2, MIR9-1HG, MOBP, MOG, MYO15A, NIM1K, NPFFR1, NTRK3, NXNL2, OLA1P3, OPRM1, PCDH15, PDE6A, PDZD7, PEX5L, PLEKHD1, PPP5D1P, RAX2, RBFOX3, RGR, RPH3A, RSKR,
SAG, SCN1A, SCN3B, SCRG1, SEC14L5, SLC1A6, SLC24A2, SLC35F4, SLC7A14, SRARP, ST8SIA5, STMN4, SULT1C5P, SV2B, SVOP, TEX35, TIGD1, TMC2, TNR, TRAPPC3L, TTC34, UNC13C, UNC80, VSX1, ZNF382,
ZNF471
